Organism: Homo sapiens
Source: miEAA, GO Annotations indirect mature

microRNAs (3):
hsa-miR-145-5p, hsa-miR-181a-5p, hsa-miR-30a-5p

microRNA set: regulation of cell proliferation involved in kidney morphogenesis (GO:0061006)
